Disease: Fibroatheroma
Species: Homo sapiens
Database: DisGeNET, all sources
UMLS: C2936351
Class: Acquired Abnormality

Score 0.3 or more (5):
PARP1, APOE, BSG, NR1I2, NR1H4

Score below 0.1, mostly text-mined (3):
- CYP19A1 (cytochrome P450 family 19 subfamily A member 1)
- PCYT1A (phosphate cytidylyltransferase 1A, choline)
- CERNA3 (competing endogenous lncRNA 3 for miR-645)
